# Fanconi Anemia

Organism: Homo sapiens
Source: Harmonizome dataset CTD Gene-Disease Associations
Set type: disease
Association: gene-disease associations by manual literature curation
Measurement: association by literature curation

A congenital hypoplastic anemia characterized by progressive pancytopenia with bone marrow failure, variable congenital malformations and predisposition to develop hematological or solid tumors. It is a result of a genetic defect in a cluster of proteins responsible for DNA repair. (Human Disease Ontology, DOID_13636)

Genes (15):
- BRIP1 (BRCA1 interacting DNA helicase 1)
- SLX4 (SLX4 structure-specific endonuclease subunit)
- FANCD2 (FA complementation group D2)
- MX1 (MX dynamin like GTPase 1)
- BRCA2 (BRCA2 DNA repair associated)
- TNF (tumor necrosis factor)
- RAD51C (RAD51 paralog C)
- FANCL (FA complementation group L)
- FANCM (FA complementation group M)
- FANCA (FA complementation group A)
- FANCB (FA complementation group B)
- FANCC (FA complementation group C)
- FANCE (FA complementation group E)
- FANCG (FA complementation group G)
- FANCF (FA complementation group F)

Link: http://ctdbase.org/detail.go?type=disease&acc=MESH:D005199
